GO term: [heparan sulfate]-glucosamine 3-sulfotransferase activity
Species: Canis lupus familiaris
Database: Gene Ontology annotations
Description: Catalysis of the reaction: alpha-D-glucosaminyl-[heparan sulfate](n) + 3'-phosphoadenylyl sulfate = 3-sulfo-alpha-D-glucosaminyl-[heparan sulfate](n) + adenosine 3',5'-bisphosphate + H+.
Identifier: GO:0008467
Parent terms: is a heparan sulfate sulfotransferase activity
Aspect: molecular function
Evidence codes: IBA biological aspect of ancestor; IEA electronic annotation

Genes annotated directly (2):
- HS3ST5 (heparan sulfate-glucosamine 3-sulfotransferase 5): enables, IEA; IBA
- HS3ST1 (heparan sulfate-glucosamine 3-sulfotransferase 1): enables, IEA; IBA

Genes annotated directly: enables, IBA; IEA (5):
HS3ST6, HS3ST3A1, LOC489516, HS3ST2, A0A8I3N8V1
